Organism: Homo sapiens
Source: Harmonizome dataset HMDB Metabolites of Enzymes
Set type: metabolite
Association: protein-metabolite associations by manual literature curation
Measurement: association by literature curation

Genes (34):
CETP, MOGAT1, PNPLA3, CPT2, APOC3, PNPLA4, LIPF, MTTP, APOA5, APOB, APOA4, CPT1A, PNLIPRP1, PLB1, DGAT2, LPL, MGLL, MOGAT3, SLC27A1, CPT1B, LIPC, APOE, CEL, CD36, PNLIPRP2,
MOGAT2, DGAT1, P4HB, LIPE, APOA1, CES1, PNLIP, LIPA, LIPG

Gene list: TG(18:3(6Z,9Z,12Z)/18:3(6Z,9Z,12Z)/20:5(5Z,8Z,11Z,14Z,17Z))
Link: http://www.hmdb.ca/metabolites/HMDB53079
